U2-type post-spliceosomal complex
Arabidopsis thaliana, Gene Ontology annotations

A spliceosomal complex that is formed following the second splicing event and contains the spliced product, the excised intron, and three snRNPs, U5, U2 and U6.

Identifier: GO:0071021
Synonyms: major post-spliceosomal complex
Parent terms: is a U2-type spliceosomal complex; is a post-spliceosomal complex
Aspect: cellular component
Evidence codes: IBA biological aspect of ancestor

Genes annotated directly (2):
- AT1G54590 (pre-mRNA-splicing factor-like protein): part of, IBA
- AT1G03140 (splicing factor Prp18 family protein): part of, IBA
